# atypical teratoid rhabdoid tumor

Organism: Mus musculus
Source: Rat Genome Database disease ontology annotations
Evidence codes: IAGP association of genotype and phenotype; ISO sequence orthology

A brain cancer that is usually located in the brain, but can occur anywhere in the central nervous system.

Genes annotated directly (4):
- Gpc3 (glypican 3): ISO PMID:23530909
- Nras (Nras proto-oncogene, GTPase): ISO from ClinVar PMID:10821536
- Smarcb1 (SWI/SNF related BAF chromatin remodeling complex subunit B1): IAGP from MouseDO; ISO from ClinVar PMID:22797305
- Tert (telomerase reverse transcriptase): ISO from ClinVar PMID:23348503

Identifier: DOID:2129
Synonyms: ATRT; atypical teratoid/rhabdoid tumour; atypical teratoid tumor; rhabdoid tumor of the CNS; rhabdoid tumour of the CNS
Parent terms: is a brain cancer; is a teratoma; is a rhabdoid cancer
